Disease: Arhinencephaly
Species: Homo sapiens
Database: DisGeNET, all sources
UMLS: C0078982
Class: Congenital Abnormality

Score 0.3 or more (8):
GAS1 GLI2 NODAL SHH SIX3 CRIPTO TGIF1 TWSG1

Score 0.1 to 0.3 (27):
GLI3, ADAR, ARVCF, COMT, FANCB, GP1BB, RREB1, TBX1, HIRA, UFD1, SEC24C, FIG4, SF3B4, RNASEH2A, TREX1, SAMHD1, VAC14, TBC1D24, SMOC1, IFIH1, RNASEH2B, FUZ, VANGL1, RNASEH2C, HYLS1,
JMJD1C, KIF7
